# SMC3 (Structural maintenance of chromosomes 3)

Organism: Drosophila melanogaster
Source: TransmiR v3, ChIP-seq

Level 1: binding at a predicted promoter (16):
dme-mir-4962, dme-mir-283, dme-mir-79, dme-mir-9371, dme-mir-1010, dme-mir-306, dme-mir-4944, dme-mir-304, dme-mir-12, dme-mir-2281, dme-mir-2497, dme-mir-967, dme-mir-9c, dme-mir-10404, dme-mir-9b, dme-mir-315
